Organism: Rattus norvegicus
Source: Gene Ontology annotations
Aspect: biological process
Evidence codes: ISO sequence orthology

Genes annotated directly (2):
- Zic2 (Zic family zinc finger 2): involved in, ISO
- Zic3 (Zic family zinc finger 3): involved in, ISO

Further genes annotated to more specific terms (3):
Egr2, Hoxa2, Mafb

GO term: central nervous system segmentation
Division of the central nervous system into a series of semi-repetitive parts or segments.
Identifier: GO:0035283
Parent terms: is a segmentation; part of central nervous system development
Child terms with annotated genes: brain segmentation (3)
